# SATB2 human tf ARCHS4 coexpression

Organism: Homo sapiens
Source: Enrichr library ARCHS4 TFs Coexp
Set type: genes whose expression correlates most with the named gene across public RNA-seq samples
Resource: http://amp.pharm.mssm.edu/archs4

Genes (299):
GRM7, ZNF596, NEO1, GAPDHP39, MAB21L3, SYNC, AKAP9, ANK3, RP11-707M1.1, TRMT9B, AP002962.1, SHTN1, PLPPR5, ROBO2, MAP3K15, KIAA1549, ZEB2, PDZD9, TANC2, MEF2C, ADAM23, HYDIN2, VN1R1, ADCY1, THAP12P9,
TAS2R64P, CEP95, CELF2, MAPK8, VPS53, ARPP21, FDXACB1, DCX, ZNF823, RGS7BP, SS18L1, ENC1, TMEM178B, FLRT2, RP11-631M6.2, APC, RP11-556O9.4, SHC3, ZNF83, CNR1, CALM2, ANKRD36, DDX10P1, RP11-460G11.2, MN1,
GAREM1, ASXL3, BLID, ADD2, DPYSL2, PIK3C2A, AMER2, DGKI, LHFPL3, RPAP2, VCAN, NAV3, KCNH5, DOCK3, MAP2, PTPN4, RTN4, DCTN4, TAL2, SOX5, ATP10B, TBCK, NEMF, ANKRD36C, CTTNBP2,
FRMD4A, PTPRO, NCAM1, SGIP1, KIAA1549L, PAK5, ARID1B, COBL, NSD3, ST8SIA5, ZNF471, VPS8, FUT9, ADGRL3, TNKS, AC004076.9, NOPCHAP1, TMOD2, CCDC197, ANKRD20A5P, CUX2, GPRASP1, PCLO, ZNF148, C1orf21,
RASAL2, FRK, N4BP2L2, TIAM2, STRBP, RP11-46A10.6, LSM3P5, ZNF700, PHACTR3, R3HDM1, MARK1, CAMK4, CCDC88A, DLGAP1, GLRA2, BBS10, FOXG1, RPL23AP32, KDM6A, RGS7, ULK2, CDK5R1, ZNF300, CYP46A1, SCN3A,
SLC8A1, ASTN2, DAB1, PAIP1, EFCAB7, MEIS2, RP11-16E23.4, FAT3, RP11-849F2.7, PCDHB7, ATP9A, CPEB3, SPIRE1, BP-2189O9.2, BMS1P1, MAP1B, RPL7P18, KIF21A, TRMT11, DLG2, RP13-492C18.2, RP11-402P6.15, CACNA2D1, TRIM2, CCDC171,
EEF1E1-BLOC1S5, MMP16, CDH4, TCF4, SHANK2, SLC2A13, PTPRD, CALM1, FAM86MP, GRIA3, ANKRD20A19P, LRRC7, RP11-153M3.1, RGL1, OR1J1, SORBS1, KIDINS220, ZNF704, KIAA0408, TMEM108, EPS8, NTRK3, KANSL1L, GRIN2B, ZBTB18,
RP3-403A15.5, NHSL1, POU3F3, CEP170, SYNJ1, MTCYBP21, AC018804.6, FSD1L, ADRA2A, RP11-434I12.5, CADM2, MYT1L, MEIOC, INTU, MYO5A, CLMP, PLXNA4, ZNF529, POU3F2, DACT1, SAMD8, RGPD6, HTRA4, MIPOL1, RP11-755J8.1,
MPPED1, GUCY1A2, ZNF181, PIGHP1, RP11-851M3.1, PCDHGA3, KIF1B, CLHC1, BRWD1, NBEA, DNM3, FSAF1, ANK2, RUNX1T1, BRAP, OR7E59P, UBA6, SCN2A, ITFG1, MOSMO, TTLL7, CAMSAP2, NKAIN2, PRSS51, NCAN,
TTC14, ITSN1, BTBD8, SEPTIN3, PPP2R5E, B3GALT2, CNTN3, LONRF2, KCNV1, ARID4A, AC159540.14, DLGAP2, CPLANE1, HYCC2, BDP1, SRGAP1, ZDHHC8BP, MON1B, CCSER1, MSANTD3-TMEFF1, TRPC1, RP11-123C21.2, DNM1P51, GOLGA6L9, SBF1P1,
MAK, SRSF6, SETD2, NPSR1, CTTNBP2NL, FRMPD4, FAT4, ZNF91, ZNF648, TTLL11, SHPRH, BHLHE22, SOBP, EPHA5, CLCN4, PKNOX2, TUBB4BP2, ZFYVE9, CHL1, PPFIA2, DMRTC2, ATRX, ANKS1B, NXPE1, MAGI2,
GRIA2, CDKL5, GABRA4, DCLK1, BMPR2, ZNF271P, EML1, RWDD2A, LUZP2, CRACD, TENM4, ARHGAP21, CORO2B, CSRNP3, GLRB, DYNC1I1, ANGPTL5, SHISA9, KALRN, CLK1, SLC44A5, SLC35G2, SLAIN1, PLXNA2
